# adenosine to inosine editing

Organism: Canis lupus familiaris
Source: Gene Ontology annotations
Aspect: biological process
Evidence codes: IBA biological aspect of ancestor; IEA electronic annotation

The conversion of an adenosine residue to inosine in an RNA molecule by deamination.

Genes annotated directly (1):
- ADAD2 (adenosine deaminase domain containing 2): involved in, IEA

Genes annotated directly: involved in, IBA; IEA (4):
- ADAD1 (adenosine deaminase domain containing 1)
- ADARB1 (adenosine deaminase RNA specific B1)
- ADAR (adenosine deaminase RNA specific)
- ADARB2 (adenosine deaminase RNA specific B2 (inactive))

Further genes annotated to more specific terms (1):
ADAT2

Identifier: GO:0006382
Parent terms: is a base conversion or substitution editing
Child terms with annotated genes: tRNA wobble adenosine to inosine editing (1)
